Organism: Dictyostelium discoideum
Source: Gene Ontology annotations
Aspect: biological process
Evidence codes: IBA biological aspect of ancestor

Genes annotated directly (2):
- DDB_G0270192 (hypothetical protein): involved in, IBA
- DDB_G0286315 (transmembrane protein): involved in, IBA

GO term: heparan sulfate proteoglycan catabolic process
The chemical reactions and pathways resulting in the breakdown of heparan sulfate proteoglycans, which consist of a core protein linked to a heparan sulfate glycosaminoglycan. The heparan sulfate chain is composed of the repeating disaccharide unit beta-(1,4)-N-acetyl-D-glucosamine-alpha-(1,4)-hexuronic acid, the former being either sulfated or deacetylated on its amino group as well as sulfated on one of its hydroxyl groups, and the latter being a mixture of sulfated and nonsulfated D-glucuronic and L-iduronic acids.
Identifier: GO:0030200
Synonyms: heparan sulfate proteoglycan breakdown; heparan sulfate proteoglycan catabolism; heparan sulfate proteoglycan degradation; heparan sulphate proteoglycan catabolic process; heparan sulphate proteoglycan catabolism
Parent terms: is a proteoglycan catabolic process; is a heparan sulfate proteoglycan metabolic process
